Disease: Retro-Ocular Headache
Species: Homo sapiens
Database: DisGeNET, curated associations
UMLS: C0751189
Class: Sign or Symptom

Associated genes (5):
- CSF3 (colony stimulating factor 3): score 0.30; CTD; 1 papers
- GNRH1 (gonadotropin releasing hormone 1): score 0.30; CTD; 1 papers
- IFNA2 (interferon alpha 2): score 0.30; CTD; 1 papers
- IL6 (interleukin 6): score 0.30; CTD; 1 papers
- OXT (oxytocin/neurophysin I prepropeptide): score 0.30; CTD; 1 papers
